Organism: Homo sapiens
Source: DGIdb

Targets (7):
- ADORA1 (adenosine A1 receptor): inhibitor; GuideToPharmacology
- ADORA2A (adenosine A2a receptor): inhibitor; GuideToPharmacology
- ADORA2B (adenosine A2b receptor): inhibitor; GuideToPharmacology
- ADORA3 (adenosine A3 receptor): inhibitor; GuideToPharmacology
- ALOX15 (arachidonate 15-lipoxygenase): DTC
- CYP3A4 (cytochrome P450 family 3 subfamily A member 4): DTC
- HSD17B10 (hydroxysteroid 17-beta dehydrogenase 10): DTC

Compound: SCH 58261
